Organism: Candida dubliniensis CD36
Source: Gene Ontology annotations
Aspect: biological process
Evidence codes: IEA electronic annotation

Genes annotated directly (2):
- CD36_34830 (uncharacterized protein): acts upstream of or within, IEA
- DOT1 (histone methyltransferase): acts upstream of or within, IEA

Further genes annotated to more specific terms (79):
- RFC2 (replication factor C subunit 2)
- CDC45 (DNA replication initiation factor)
- HST7 (mitogen-activated protein kinase kinase)
- CMK2 (calmodulin-dependent protein kinase)
- TSC2 (Tsc2p)
- GLE2 (RNA export factor)
- MAD2 (spindle checkpoint protein)
- HTA1 (Hta1p)
- HOG1 (mitogen-activated protein kinase)
- PPH21 (phosphoprotein phosphatase 2A catalytic subunit)
- KIN3 (serine/threonine protein kinase)
- CDC7 (serine/threonine protein kinase)
- CSM3 (Csm3p)
- CD36_21800 (serine/threonine protein kinase)
- CDC55 (protein phosphatase 2A regulatory subunit)
- MOB1 (Mob1p)
- CD36_45000 (anaphase promoting complex subunit)
- RCK2 (serine/threonine protein kinase)
- MRE11 (MRX complex nuclease subunit)
- TOR1 (phosphatidylinositol kinase-related protein kinase)
- ADA2 (chromatin-binding transcription regulator)
- RGD1 (Rgd1p)
- RTS1 (protein phosphatase 2A regulatory subunit)
- CNA1
- YPT31 (Rab family GTPase)
- CLB2 (B-type cyclin)
- SSU72 (RNA polymerase II subunit A C-terminal domain phosphatase)
- HRR25 (serine/threonine protein kinase)
- SDS24 (Sds24p)
- GLC7 (type 1 serine/threonine-protein phosphatase catalytic subunit)
- MEC1 (protein kinase)
- TEL1 (DNA-binding protein kinase)
- CLB4 (B-type cyclin)
- CDC5 (polo kinase)
- SWI4 (SBF complex DNA-binding subunit)
- CDC24 (Rho family guanine nucleotide exchange factor)
- CD36_87040 (uncharacterized protein)
- TEM1 (Ras family GTPase)
- CD36_05760 (serine/threonine protein kinase)
- MIH1 (putative tyrosine protein phosphatase)
- CLN3 (cyclin)
- CD36_65610 (uncharacterized protein)
- MKC1 (mitogen-activated serine/threonine-protein kinase)
- DDC1 (Ddc1p)
- GIN4 (protein kinase)
- CD36_73140 (Arf family guanine nucleotide exchange factor)
- CDC15 (serine/threonine protein kinase)
- RAD53 (serine/threonine/tyrosine protein kinase)
- CDC6 (AAA family ATPase)
- CDH1 (Cdh1p)
- CST20 (mitogen-activated protein kinase kinase kinase kinase)
- CD36_72430 (Ran guanyl-nucleotide exchange factor)
- BUB2 (Bub2p)
- PHO85 (cyclin-dependent serine/threonine-protein kinase)
- SDS22 (type 1 protein phosphatase-activating protein)
- CD36_11630 (uncharacterized protein)
- CD36_60470 (uncharacterized protein)
- CDC42 (Rho family GTPase)
- IPL1 (aurora kinase)
- BMH1 (14-3-3 family protein)
- SSK1 (mitogen-activated protein kinase kinase kinase)
- CCN1 (Ccn1p)
- AFL1 (inositol polyphosphate kinase)
- MEC3 (Mec3p)
- TFB3 (TFIIH/NER complex subunit)
- CDC14 (phosphoprotein phosphatase)
- CD36_22530 (protein kinase activating protein)
- RIM15 (protein kinase)
- ORC1 (origin recognition complex subunit 1)
- GCN1 (Gcn1p)
- DBF2 (serine/threonine-protein kinase)
- GCN2 (serine/threonine-protein kinase)
- RHO1 (Rho family GTPase)
- PDE1 (3',5'-cyclic-nucleotide phosphodiesterase PDE1)
- CDC28 (cyclin-dependent serine/threonine-protein kinase)
- ROM2 (Rho family guanine nucleotide exchange factor)
- UBC4 (E2 ubiquitin-conjugating protein)
- CD36_60210 (ubiquitin-conjugating protein)
- BUB1 (protein kinase)

GO term: regulation of cell cycle
Any process that modulates the rate or extent of progression through the cell cycle.
Identifier: GO:0051726
Synonyms: cell cycle modulation; cell cycle regulation; control of cell cycle progression; modulation of cell cycle progression; regulation of cell cycle progression; regulation of progression through cell cycle
Parent terms: is a regulation of cellular process
Regulates: regulates cell cycle
Child terms with annotated genes: regulation of mitotic cell cycle (52); regulation of cell cycle process (76); negative regulation of cell cycle (45); positive regulation of cell cycle (39); regulation of meiotic cell cycle (18)
